# sulfanilamide

Organism: Homo sapiens
Source: DSigDB
Evidence: approved drug, PubChem bioassay activity

Targets (13):
- CA1 (carbonic anhydrase 1): Ki 5.0 uM; Ki 25.0 uM; Ki 28.0 uM
- CA12 (carbonic anhydrase 12): Ki 0.037 uM
- CA13 (carbonic anhydrase 13): Ki 0.032 uM; Ki 0.035 uM
- CA14 (carbonic anhydrase 14): Ki 5.4 uM
- CA2 (carbonic anhydrase 2): Ki 0.24 uM; IC50 0.26 uM; Ki 0.3 uM; IC50 2.4 uM
- CA3 (carbonic anhydrase 3): Ki 0.988 uM
- CA4 (carbonic anhydrase 4): Ki 3.0 uM; Ki 9.76 uM
- CA5A (carbonic anhydrase 5A): IC50 32.0 uM; Ki 32.0 uM
- CA5B (carbonic anhydrase 5B): Ki 3.65 uM
- CA6 (carbonic anhydrase 6): Ki 0.941 uM
- CA7 (carbonic anhydrase 7): Ki 0.07 uM
- CA9 (carbonic anhydrase 9): Ki 0.238 uM; IC50 0.29 uM; Ki 0.294 uM
- CYP19A1 (cytochrome P450 family 19 subfamily A member 1)
